Organism: Rattus norvegicus
Source: Gene Ontology annotations
Aspect: biological process
Evidence codes: ISO sequence orthology

Genes annotated directly (1):
- Spidr (scaffold protein involved in DNA repair): involved in, ISO

Further genes annotated to more specific terms (6):
Cct6a, Terf1, Acd, Wrap53, Tcp1, Usp7

GO term: regulation of establishment of protein localization to chromosome
Any process that modulates the frequency, rate or extent of the directed movement of a protein to a specific location on a chromosome.
Identifier: GO:0070202
Synonyms: regulation of establishment of protein localisation to chromosome
Parent terms: is a regulation of establishment of protein localization
Regulates: regulates establishment of protein localization to chromosome
Child terms with annotated genes: regulation of establishment of protein localization to telomere (6)
